Organism: Caenorhabditis elegans
Source: WormBase phenotype annotations

Genes whose perturbation gives this phenotype (2):
- pot-2 (Protection of telomeres homolog 2): (allele) WBPaper00041021
- trt-1 (Telomerase reverse transcriptase): (allele) WBPaper00041021

Phenotype: alternative lengthening of telomeres
A telomerase-independent telomere maintenance pathway that allows for strains to survive in the absence of telomerase.
Identifier: WBPhenotype:0002431
Synonyms: ALT
Parent terms: is a telomere length regulation variant
